# extraorganismal space

Organism: Xenopus laevis
Source: Gene Ontology annotations
Aspect: cellular component
Evidence codes: IDA direct assay

The environmental space outside of an organism; this may be a host organism in the case of parasitic and symbiotic organisms.

Genes annotated directly (1):
- magainins.L (magainins L homeolog): is active in, IDA PMID:35073323

Identifier: GO:0043245
Parent terms: is a cellular anatomical structure; part of extracellular region
